Organism: Homo sapiens
Source: Rat Genome Database disease ontology annotations
Evidence codes: IAGP association of genotype and phenotype

Genes annotated directly (1):
- TRIM8 (tripartite motif containing 8): IAGP from ClinVar; IAGP from OMIM; IAGP from ClinVar PMID:23934111; 4 more

Disease: Focal Segmental Glomerulosclerosis and Neurodevelopmental Syndrome
Characterized by global developmental delay and renal dysfunction manifest as proteinuria and nephrotic syndrome apparent from infancy or early childhood. Caused by heterozygous mutation in the TRIM8 gene on chromosome 10q24. (OMIM)
Identifier: DOID:9001434
Synonyms: FSGSNEDS; TRIM8-RELATED CONDITION
Parent terms: is a focal segmental glomerulosclerosis; is a Neurodevelopmental Disorders
